Organism: Homo sapiens
Source: Probes & Drugs

Targets (4):
- CHRM4 (cholinergic receptor muscarinic 4): biochemical pActivity 6.8
- CHRM3 (cholinergic receptor muscarinic 3): biochemical pActivity 6.92
- CHRM5 (cholinergic receptor muscarinic 5): biochemical pActivity 6.59
- CHRM1 (cholinergic receptor muscarinic 1): biochemical pActivity 6.59

Compound: mAChR antagonist 1
